Disease: combined immunodeficiency due to CTPS1 deficiency
Species: Homo sapiens
Database: GenCC gene-disease validity submissions
Identifier: MONDO:0014391

Genes (1):
- CTPS1 (CTP synthase 1): definitive (autosomal recessive, ClinGen) PMID:24870241 PMID:27638562; strong (autosomal recessive, Labcorp Genetics (formerly Invitae)) PMID:24870241; supportive (autosomal recessive, Orphanet) PMID:24870241
